# central amygdaloid nucleus

Organism: Mus musculus
Source: Alliance of Genome Resources curated wild-type expression
Aspect: anatomical structure

Genes expressed here (28):
- Slc17a6 (solute carrier family 17 (sodium-dependent inorganic phosphate cotransporter), member 6): (TS28, RNA in situ) PMID:29786085
- Camk2a (calcium/calmodulin-dependent protein kinase II alpha): (TS28, RNA in situ) PMID:29786085
- Elmo3 (engulfment and cell motility 3): (TS28, RNA in situ) PMID:31521773
- Wfs1 (wolframin ER transmembrane glycoprotein): (TS27, RNA in situ) PMID:24694561; (TS28, RNA in situ) PMID:24694561
- Nr3c2 (nuclear receptor subfamily 3, group C, member 2): (TS28, immunohistochemistry) PMID:11338179; (TS27, immunohistochemistry) PMID:11338179
- Bst1 (bone marrow stromal cell antigen 1): (TS28, immunohistochemistry) PMID:28340569
- Epha5 (Eph receptor A5): (TS28, RNA in situ) PMID:19326470; (TS27, knock-in reporter) PMID:19326470; 1 more
- Npy2r (neuropeptide Y receptor Y2): (TS28, RNA in situ) PMID:9722158
- Npy1r (neuropeptide Y receptor Y1): (TS28, RNA in situ) PMID:9722158
- Elmo1 (engulfment and cell motility 1): (TS28, RNA in situ) PMID:31521773
- Gad2 (glutamic acid decarboxylase 2): (TS28, RNA in situ) PMID:29786085
- Scgn (secretagogin, EF-hand calcium binding protein): (TS27, immunohistochemistry) PMID:20529129
- Elmo2 (engulfment and cell motility 2): (TS28, RNA in situ) PMID:31521773
- Slc17a7 (solute carrier family 17 (sodium-dependent inorganic phosphate cotransporter), member 7): (TS28, RNA in situ) PMID:29786085
- Crh (corticotropin releasing hormone): (TS28, RNA in situ) PMID:29786085; (TS28, RNA in situ) PMID:37599997; 1 more
- Gad1 (glutamate decarboxylase 1): (TS27, knock-in reporter) PMID:20529129; (TS28, knock-in reporter) PMID:20529129; 1 more
- Slc6a1 (solute carrier family 6 (neurotransmitter transporter, GABA), member 1): (TS28, immunohistochemistry) PMID:21382352; (TS27, immunohistochemistry) PMID:21382352
- Racgap1 (Rac GTPase-activating protein 1): (TS28, knock-in reporter) PMID:11287179
- Cdh22 (cadherin 22): (TS27, RNA in situ) PMID:20723620
- Rack1 (receptor for activated C kinase 1): (TS28, immunohistochemistry) PMID:16414032
- Rcan2 (regulator of calcineurin 2): (TS28, immunohistochemistry) PMID:21862448
- Grin2b (glutamate receptor, ionotropic, NMDA2B (epsilon 2)): (TS28, western) PMID:21576927
- Lsamp (limbic system-associated membrane protein): (TS28, knock-in reporter) PMID:24633737
- Ahi1 (Abelson helper integration site 1): (TS28, immunohistochemistry) PMID:18785627
- Tspyl2 (TSPY-like 2): (TS28, western) PMID:21576927; (TS28, immunohistochemistry) PMID:21576927
- Sst (somatostatin): (TS27, immunohistochemistry) PMID:19177517; (TS28, immunohistochemistry) PMID:19177517; 1 more
- Gzmk (granzyme K): (TS28, RNA in situ) PMID:10407175
- Prkcd (protein kinase C, delta): (TS28, RNA in situ) PMID:29786085

Identifier: EMAPA:35204
Parent terms: is a amygdaloid nucleus; part of amygdala
